Set: Cardiomegaly
Species: Homo sapiens
Database: Harmonizome dataset CTD Gene-Disease Associations
Description: Increased size of the heart. (Human Phenotype Ontology, HP_0001640)
Link: http://ctdbase.org/detail.go?type=disease&acc=MESH:D006332
Set type: disease
Association: gene-disease associations by manual literature curation
Measurement: association by literature curation

Genes (2340):
LIF, ADRA2A, ADRA2C, PLD1, PLD2, IGF1, IL1B, IL18, SOD2, RBCK1, CYP1A1, AHR, GLRX3, TNF, MT2A, HDAC2, EDN1, DMD, CTF1, NPPA, GRK2, CAV3, CAV1, HTR2B, HMOX1,
GSK3B, NOS3, MFN2, ADRA1B, AOC1, HRC, FGF2, CABIN1, ATP2A2, PRKAA2, CYP1B1, REN, SIRT6, HIF1A, CPT1B, RRAD, MYBPC3, TNNT2, CYP2E1, PPARD, PPARA, NPPB, NPR1, AGTR1, SRC,
AKAP5, SHC1, POMC, TRIM63, AGT, PIK3CG, GAS6, PRKCA, PRKCB, ITPR2, MYOCD, GATA4, CCND2, TRPC1, MIR21, STAT3, CASP3, TGFB1, BCL2, IL6, CCL2, VEGFA, NOS2, BAX, AKT1,
MAPK1, MAPK3, CAT, VCAM1, ICAM1, SERPINE1, BCL2L1, SOD1, FOS, RELA, MMP2, IL10, ACE, PTGS2, IFNG, EGR1, MYH7, CDKN1A, JUN, PPARG, INS, MMP9, CASP9, CXCL8, COL1A1,
ADRB2, DDIT3, MAPK8, ABCB1, CYBA, NCF1, FASLG, CASP8, TIMP1, GJA1, TP53, EGFR, CYP3A4, HSPA5, ADIPOQ, CCN2, FAS, NOS1, BAD, CDKN1B, LEP, ACTA2, MAPK9, IL1A, MYC,
COL3A1, TIMP2, NR3C1, NFKB1, ADRB1, CCND1, NFKBIA, GSTP1, APP, UCP2, SPP1, ABCC2, CCL3, CREB1, F3, EDNRA, MPO, PCNA, APOE, MAPK14, ALB, CXCL10, NR3C2, NPY, NFE2L2,
IL4, FN1, HSPB1, ABCC3, CTNNB1, TGFBR2, TFRC, SLC2A4, IL2, CASP7, COL1A2, NGF, CYCS, FBXO32, DUSP1, MMP13, GFAP, MMP1, CYBB, GSR, IL12B, AGTR2, TAC1, PLAT, LPL,
BECN1, STAT1, CLU, VIM, BDNF, CEBPB, FOSL1, GPX1, EIF4EBP1, PPARGC1A, RAC1, ABCB11, CYP1A2, TLR4, AVP, CPT1A, ANXA1, MMP3, CTSD, CCL5, EDNRB, GCLC, SLC22A2, TNFSF10, G6PD,
LCN2, IGFBP3, PARP1, MTOR, SREBF1, NQO1, FOXO1, MYH6, TGFB2, NOX4, IRS2, PRKCD, CASP6, NCF2, PLAU, CXCL2, NR1I2, SMAD3, PTEN, GAP43, POR, CEBPA, BIRC5, SP1, ATF4,
ACTB, CYP2C8, CDK1, CYP11B2, IRS1, ITGAM, BDKRB2, KLF4, SELP, ADRB3, CYP3A5, CDK2, MAP2K1, HBEGF, SLC2A1, HSPA9, FASN, SOCS3, CD36, S100A8, ABCC4, GSTM1, ACE2, HGF, HMGCS1,
HSPD1, GADD45A, HRAS, CCNA2, PRL, CD14, CFLAR, TNC, CD44, HMGCR, FABP4, TJP1, LOX, ODC1, CCND3, SQSTM1, CRP, MKI67, ATF3, CSF2, CREM, IL1RN, HSPA8, TH, BAK1,
MAOA, CALR, BNIP3, PLA2G4A, F2, SGK1, COL4A1, PCK1, OLR1, ENO1, XBP1, HSD11B2, EPO, PTK2, THBS1, SYP, ADM, JAK2, JAK1, CASP4, APOB, NR1I3, XIAP, KCNH2, CALCA,
CYP2D6, DDIT4, FOXO3, GSTT1, DNMT1, CXCL1, STAR, ANGPT1, SLC22A5, PDK4, GPAM, RB1, SPARC, S100A9, PPP1R15A, HSPA1A, GPX3, ALDH2, UCP3, CP, JUNB, PDGFRB, CYP2B6, CYP11A1, IL5,
PDGFB, ATF2, CYP2C9, ARG1, ATF6, RGS2, ABCC1, GPNMB, NR4A1, EGF, IL12A, THRA, EIF2AK3, SLC22A1, MAP1LC3B, CTSB, CDKN1C, ID2, LDLR, ESR1, ACACA, TAGLN, TNFRSF1A, CASP12, FOSB,
GH1, TXN, NFATC3, PIK3CA, FSHB, ABCG2, VLDLR, CDH1, CD74, TGFB3, VWF, CREBBP, MYL9, S100A6, SULT1A1, POSTN, GSTA4, IL2RA, PPP2CA, IKBKB, PRKCE, CACNA1C, TIMP3, PKM, PTHLH,
HAMP, PRDX6, KDR, CCNB1, SIRT1, RAMP2, IGFBP1, ABCA1, SLC40A1, ACADM, PTK2B, LDHB, SLC12A1, GPT, ANXA5, MBP, MDM2, SCARB1, NPHS1, CX3CL1, HMGCS2, ASNS, GNAS, FKBP5, RYR2,
CDK4, IER3, CKM, TUBA4A, SOD3, FABP3, GSTA1, SCD, HSP90AA1, TNFRSF10B, LHB, ADORA1, SERPINB2, GAPDH, GDF15, G6PC1, MIF, CCNE1, HSPA1B, ATP1A1, NOX1, BID, HSP90B1, NFKB2, TKT,
LITAF, RPS6, NDRG1, SMAD2, CKB, ELN, BDKRB1, MT1A, SFTPB, RAF1, CD40, TRPV1, GCLM, PECAM1, SLC8A1, DRD2, CCL4, KLF5, UCP1, LIPE, APAF1, GSTM3, GPX2, ALDH1A1, PLCG1,
CCL11, GPX4, GDNF, TF, THBD, GHRL, TGM2, IGF1R, UGT1A1, MYLK, CLDN1, ITGB2, HMGB1, DGAT1, DBP, FLT1, REL, PDIA3, S100B, CSF1, ANGPTL4, CCN1, EPOR, CTH, PSAT1,
PRKAA1, LAMC2, IGF2, TXNIP, AIFM1, CFTR, CCNB2, DCN, COX6A1, MB, CSRP3, MGST1, SLC2A2, SLC9A1, RPS6KA1, ANGPT2, CD86, CASP1, ACO2, PRDX2, SLC3A2, ITGA5, PTGS1, KLF6, MGLL,
PDGFA, ATP5F1A, DRD1, ACHE, XDH, ANXA3, GSTA2, HSF1, ADA, FKBP4, SELE, IGFBP2, CCL20, MCL1, EPAS1, TXNRD1, SLC1A3, HSD11B1, CLIC4, ELK1, CCR2, GSN, GCG, TNFAIP3, TNFSF11,
COMT, BIRC3, G0S2, STIP1, GAL, GLUL, TRIB3, PPBP, SERPINA3, TFAM, ASS1, NME1, GNAI2, BTG2, MGP, HTR1A, ST13, FCGR2A, CITED2, PLA2G2A, HK2, EPHX2, BBC3, BMAL1, MME,
MFGE8, NOL3, DIO2, AQP2, CDH2, INSR, CBR1, ETFB, CDKN2A, BCL2L11, HMOX2, PRDX1, ARRDC3, PNPLA2, INHBA, ID1, RPS6KB1, F2R, MMP14, MMP8, SORD, CRH, AQP1, NFIL3, RRM2,
PF4, PGAM1, AQP3, PHGDH, SRXN1, APOA1, MARCKS, ERN1, BMP2, PLN, ENTPD1, SCNN1A, UCHL1, HSPA4, SQLE, ATP5F1B, TGIF2, AQP4, RAMP1, IGFBP5, ME1, FABP5, TPI1, GNB2, SAA3P,
ASPH, FLOT1, CXCL5, KITLG, CCNG2, PIK3R1, PER1, LBP, NRF1, CASP2, GLO1, PPL, ANKRD1, ATP1A2, P2RY2, DIABLO, TTR, FKBP1B, MYL2, PRKCI, SLC12A3, FGF7, E2F1, HSPH1, RGS4,
SLC6A4, TSHB, ARRB2, NPR3, HES1, GAD1, ELOVL6, NEFM, CHAC1, AR, LMCD1, TSC22D3, EIF2A, TNFRSF11B, ALDOA, SFRP2, C3, ANXA2, SMAD7, IFRD1, BAG1, DNAJB9, NR1H3, ARNT, NRP1,
LGALS1, KLF15, MSMO1, BNIP3L, KNG1, KCND3, MTTP, IFNB1, PLA2G6, EIF2S1, ADAM17, AKT2, FTH1, FABP1, ZFP36, HSPE1, A2M, IGFBP4, GSTM5, ABCC5, H2AX, TOP2A, CYP7A1, IL11, HSPA2,
GRIN2B, CXCL12, GJA5, FGFR1, SLC2A3, BCL3, ALAS2, MAP2K3, BMP6, TNNI3, HOMER1, SLC16A1, ACO1, IL1R2, GATA3, LY96, CH25H, GSK3A, MAP3K7, NDUFS1, SPSB1, AK4, PPP1R12A, THY1, AMPD3,
TCF7, TGFBR1, ACOX1, ATP7A, COL6A3, NCOA2, PER2, SLC30A1, SERPINH1, ABCB4, BMP4, TPM1, CAMK2A, VDAC1, CHEK2, IKBKG, SLCO2B1, THRB, MAP3K5, CSF2RA, ARHGAP5, VDR, LAMB1, C4B, MAP3K6,
CS, RBPMS, BMPR2, SRGN, GADD45G, CCL7, NR0B2, FGF21, ALOX5, CXCL9, PTGES, MSN, VCAN, EFHD2, RXRA, JUND, NUPR1, SLC1A5, COX5A, PFKL, HPSE, ESR2, HEXA, CCN4, COL2A1,
UNG, PPP3CA, RND3, NES, CD40LG, ACTA1, KLF9, GCK, ROCK2, SLC4A4, IVNS1ABP, GSTM2, NFKBIZ, LCAT, FGF1, KRAS, MAPT, GRIN1, LDHA, AGER, KLF2, CALD1, IFITM1, MTF1, GALM,
CD80, NTRK2, CFD, CHAT, BMP7, EIF5, PENK, CA2, KIFC1, PTGIS, ADRA1D, BACH1, HMGB2, UGT1A6, ADORA2A, SLC1A2, ITGB1, SLC12A2, HHIP, HBB, P4HA1, PMAIP1, CTSS, UBC, CFL1,
IFIT1, TNFRSF1B, RHOA, MBD1, PDGFRA, OCLN, ARG2, LSS, ITPR1, RELB, DES, ABCC6, FKBP1A, P2RX7, IL7, CD151, NAMPT, GRIA1, DCAF8, FDPS, CALB1, TLR2, EMP1, HERPUD1, PLCB1,
ARC, CX3CR1, ELOVL3, MAP2K2, BIRC2, CYP2C19, PC, MCAM, DFFA, HTR3A, SERPING1, STC2, CREB3L3, PHLDA1, SCNN1B, CSF2RB, ARRB1, CAPN2, TSC2, FMO5, IDI1, DNAJB1, FMO1, ACAA2, ADRA1A,
CD68, GEM, OGDH, TNFSF9, HSD3B1, FXYD5, SCNN1G, SLC20A1, EP300, TK1, MAP2K4, SLC6A8, IL3, BHMT, NR4A2, TCF7L2, CCPG1, MYO5A, ITGA2, HIPK2, SLC22A4, CTSL, HLA-DQB1, PCSK2, KCNJ4,
ETFA, EIF4G2, MXD1, FDFT1, EEF1A1, PKLR, KLF10, HSPA1L, ECE1, PML, MUC1, IL1R1, H6PD, DSC2, AGRN, GRIK5, DUSP8, TNNC1, ECH1, HTR2C, GUSB, EGR2, ACACB, GPD2, ACOT2,
RASD1, BAG3, MAP2K6, MT-CO1, MT3, MKNK2, AQP7, FZD7, SCN5A, SLC15A1, CNR1, NPHS2, ABHD1, GABPA, ABAT, ENO3, PFKP, MAP3K8, KLHL24, ATF5, SNCA, PDX1, TLR6, SLC25A1, RET,
ATP1B1, ADIPOR2, YWHAE, MDH1, CES2, LGALS3, PYGL, LEF1, DECR1, GPC1, IFNA1, CDK5, FADD, WNT5A, SDC2, GSTA3, CEBPD, KIF20A, PGR, FZD2, PCDH7, CHCHD10, MUC13, VCL, CHEK1,
ENDOG, RETSAT, CYP27A1, PTX3, TGIF1, OPA1, TAX1BP1, LY6D, NEFL, ATM, HMBS, MTHFD2, SLC27A2, TRAF6, NT5E, CNN1, SLCO1B3, CLDN4, RPSA, CDK20, FADS2, S100A4, EHHADH, RAD51, SLC29A1,
ALOX5AP, RBL2, CYP17A1, NFATC4, TRPM4, SLC9A3, HSD3B2, HNF4A, ADORA3, PRKACA, AXIN2, NOCT, CCT2, LY6E, RBP4, BTG1, BHLHE40, RARA, TMSB4X, TDO2, ATP8B1, SELENOP, GALK1, PRKAB2, OSBPL1A,
RAI14, CTSK, COL18A1, LYZ, PRMT1, ZBTB16, FCGR2B, CHUK, CALCRL, ARL4D, PMVK, CXCL16, PEA15, NCOR1, SOX4, DUSP6, TNFAIP2, ERO1B, CCNG1, TUBB, PYCARD, TUBB3, EFNA1, FGA, MAP1B,
NFATC1, CRHR1, RUNX1T1, NQO2, PAX8, USP2, SLC7A11, EPHX1, ACSL1, GRIN2A, LAMP2, DLD, AKR1D1, ACSL5, SART1, REG3G, BCL6, ARAF, GOT1, IL13, CD83, PCSK9, PROCR, GUCY1B1, KRT8,
GNB1, FBLN1, SLC16A3, SRM, NFKBIB, RXRG, SPHK1, AURKB, CYB5A, ROCK1, GRIA2, ACTG2, PGF, TAT, C1S, AFP, ILF3, KCNA5, CD28, PEBP1, PSMA2, TRPC6, CRY1, KCND2, ALAS1,
CYP8B1, CBS, ALDOC, PGD, RSAD2, EFNB2, ABL1, FOSL2, NPPC, CLIP1, BCL2A1, IL33R, ACADVL, ASAH1, TGM1, C1QA, NR1H4, NR1D1, GSTT2, GRINA, SLC22A9, UBE2B, CYC1, TM6SF1, C1QTNF4,
CCR9, AXL, SLC25A20, ITGAL, FRZB, FBXO30, RORC, STX3, HPCAL1, NFE2L1, PPP1CA, GBP1, GSTO1, P4HB, IDH1, CRYAB, AKR1B1, PLIN4, RELN, ACTC1, MMP12, CDC42, TFPI, PMP22, SLC1A4,
NKAIN1, CXCR4, FBLN2, CES1, HSDL2, PDK1, SLC22A3, PDYN, CDKN2C, TFF1, MAPK10, GSTK1, LTB, PLAUR, ERBB2, ALDH3A1, SLC5A5, DNAJB4, ADAM12, TFB1M, COPE, SEMA4D, MAPK13, SLC10A2, FSCN1,
GZMA, LRP1, SREBF2, ARHGDIA, CDK6, MMP10, MGMT, PPIB, COL6A2, ABHD4, STEAP4, DNAJA1, SULT1A3, SOX11, E2F3, PIM1, P2RY6, CDKN2B, BIK, GCNT2, POU2F1, THBS2, MASP1, NFIC, MAFF,
ABCG5, SLC11A2, FHL1, EGLN3, RUNX2, PRTN3, PIK3R2, JCHAIN, SGK3, COL4A6, KCNAB1, DCT, IFI30, PLA1A, IFNGR2, ACVR1B, EGR3, CDO1, ACAT1, LPIN1, ACLY, GHR, MAOB, STMN1, NEK2,
MUC5AC, PLK2, NDRG2, DNAJC3, RFC5, SERINC3, HIGD1A, DNAJA2, DLAT, PON1, CAPZB, ATP1B2, PKP4, SLC35D1, PDE1A, FAIM, CDC20, POU5F1, MEF2C, ITGAX, APLN, NIBAN1, MDH2, PDE4B, ITGBL1,
USP4, PLA2G7, MGST3, ETS1, PROM1, CAPN1, PLCD1, GPAT3, DPYSL2, EIF4G1, BSG, KPNB1, NREP, CYP4A11, GLS, GATA6, ERCC1, APOA4, PLIN2, ENTPD5, CDH13, BDH1, CGB3, LOXL1, DHRS3,
DIO3, KCNK2, TBK1, COL15A1, PIM3, SSTR4, BCHE, RETN, HTR1B, SNAI1, ACP5, KEAP1, NCAPG2, BAMBI, GFRA1, EIF4A1, ACAD9, CHRNB1, GPI, TBX21, FAM162A, PBK, PEX11A, ANXA6, MX2,
TUBB2B, RRM1, NEDD9, HDC, LMNA, HPGD, TFAP4, USF1, MIR34A, MPST, CAVIN1, AURKA, ALPI, AIF1, OLFML3, RACK1, CIDEC, HSPB8, PTGDS, DNAJB6, PSEN1, CCR5, TIA1, KLF16, EEF2,
WEE1, UGT1A9, PLSCR1, AK2, GAD2, SOX17, PA2G4, MDK, PGK1, PITPNC1, VEGFB, CACNA1H, CPNE8, NRN1, PYCR1, MAP2, LMNB1, SLC19A1, PFKFB3, TACR1, NTS, MRPL33, BCAN, TNFRSF12A, ITGA4,
GRB10, IDH3A, CXCL11, FADS1, OXT, PRLR, BGLAP, SERPINB1, MRPL12, MMP11, NDUFA5, SIRT3, ATP6AP2, FAM107A, OPRM1, MT1G, NR2F1, TNS1, SLC16A6, GRB2, ADAMTS1, SOX9, SLC22A8, BCAP31, DNAJA3,
MFAP5, E2F4, ATG3, TUBA1A, VEGFC, EIF4E, CKAP2, EEF1G, DCLK1, AHCY, ACAN, ATP5MC3, GNAO1, IRAK1, IER2, SMOC2, TARS1, DAP3, CPS1, SLC18A2, ERBB3, HAL, ITGB5, MSR1, SMAD1,
NUF2, MYH10, TDG, SLC6A12, CDC25A, SDHB, PFN1, AREG, MYL1, IRF3, MYH11, CYP39A1, PDE4A, GTF2H4, HSPG2, KLF1, ARHGAP45, ANGPTL6, EYA2, CEP68, PRKG1, CYP27B1, FOXA2, SLC6A9, DHFR,
DKK1, HAVCR1, AKR1A1, PPP1R1B, KCTD12, RARRES2, TLR1, PTCH1, PVR, CIDEA, PPARGC1B, NDC80, EIF3K, NOVA2, NKX2-2, SESN2, SAT1, TMEM33, CD84, NDUFB9, NDUFB4, GYS1, SLCO4C1, ALDH1B1, CD69,
PRKD1, TFDP2, PYGB, SLC38A4, ARRDC2, CDC7, HP, IL6ST, FGFR3, NUSAP1, GAMT, SCD5, STAT6, DUSP10, TEK, NFIX, LEPR, EEF1A2, DACT1, KCNJ11, RRAS, LIMA1, TLR7, ETFDH, HPCA,
MLYCD, PLCD3, SLC17A8, POLR1H, CCDC88A, ABTB3, NFAT5, TPX2, APOA2, ID4, LTF, NPAS3, SLC7A5, P2RX4, DKK3, LAMP1, ARHGEF7, CDH5, PCOLCE, TYROBP, GRIA3, COL11A1, NR2F2, RUNX1, ITGB3,
ENO2, FST, PCBP4, MPC2, OAZ1, PTGES3, SPR, SOX13, RAB15, TXN2, COL6A1, F2RL1, ERP29, OSGIN1, MYBL2, CRAT, SLPI, EVI2A, PLOD3, ATP5PD, DPYSL4, UGT1A7, ALDH9A1, EIF4B, OGG1,
S100A11, ECHS1, FGF9, RNASE4, RBL1, HNRNPA1, TRAF4, COTL1, PLAAT3, CDKN2D, WNT10A, MRPL18, REST, RAMP3, ARPP21, AMHR2, ST3GAL2, CSF1R, PHLDA2, ALDOB, CYP26A1, PLK1, PINK1, HDAC5, ALDH18A1,
EIF3A, DICER1, COL8A1, PSMC6, TGFBR3, CD4, SYK, RPS2, GPD1, VASP, CDC25B, FKBP10, KCNA1, PITPNA, KCNJ15, EIF1AX, IRF4, HCN4, PLCB3, IDH2, ECI1, TTK, ENC1, FANCI, AGO2,
RPS3A, SPRR1A, LRG1, PPP2CB, PTH1R, ID3, HSPA4L, NEUROG1, CTNNBIP1, CIRBP, ALDH1A2, MRPL53, RPL7L1, PRKAR2B, FCER1G, YWHAH, PDHB, CACNA2D1, OGA, POLG, CCL8, UQCRC1, HTRA2, HDAC1, UGT1A10,
FLRT3, BMP2K, ATP6V1C1, FABP6, GFOD1, EPC1, NDUFS2, BST1, WNT4, NPY1R, ZEB1, RORA, SLC5A3, AKAP12, CACNA1G, GADD45B, CRISPLD2, IL6R, PABPC1, MT-CO2, ACSL6, SAMD4A, KCNA3, ADIPOR1, NOVA1,
ADCY2, SLC38A3, CD2BP2, DOCK4, KHDRBS1, CCNA1, APOC3, ZWINT, MCM7, GRIK4, SLC37A2, CLEC6A, SORBS1, HNMT, STAT5B, AGR2, PIK3R3, PGM1, TRPV4, SPTBN1, WT1, TYMS, SLC17A7, COX5B, GLDC,
CHI3L1, HCRT, H19, FNDC4, FSTL1, RRAS2, NPR2, CLCN5, ANKRD12, MRE11, KLK1, DLST, CTRB1, DEDD, NDUFV1, PIR, FOXM1, ALDH6A1, AOX1, ACOT1, ISG15, UBE2C, MCM2, DHCR7, FBN1,
MAD2L1, MYCN, ACAT2, HEXB, SELL, GBP2, SLC23A2, WFDC2, HYOU1, PRDX5, MRC1, ASPA, ATP1B3, NME2, CHORDC1, SLC25A10, ILK, PGRMC1, PALLD, PDPK1, VDAC2, STAT2, UGT2B17, LY75, FOXD1,
CLYBL, CSPG4, TENM3, PBX2, CNN2, COX7A2, LTBP2, CSDE1, SPRY1, PTPN1, SESN1, SIRPA, SLCO2A1, PRKACB, CD8A, CEP55, WSB1, SFTPC, FOXQ1, PTPRD, BGN, NOTCH1, HSP90AB1, TCF4, INSIG1,
ATP5F1C, MAPK4, ZFPM1, TIMP4, DLG4, AHSA1, GRIK2, IDH3B, SLC39A1, NCF4, CLIP4, SEMA3B, VASN, PARVA, PDK2, NPC2, PSMD1, EGLN1, PIGA, IRF9, GOT2, CPT2, CXCL3, RHOB, PTTG1,
SSBP4, CLEC3B, UQCC1, CTSC, FBP1, ANXA4, LIPC, GCH1, PSMB2, FECH, USP18, ACOX2, SLC25A25, RRM2B, SLC27A1, OXTR, FOXA1, CAMK4, EIF2AK2, CYP2S1, REV3L, SMTN, ELK3, SLC3A1, FCGRT,
PGAM2, UQCRFS1, DNM2, CCNE2, ALPL, CFB, PRKCZ, ITGB6, DYNLL1, HSD17B10, KIF15, GRM1, IER5, SORT1, ESPL1, FMO2, CENPF, RAD50, PCK2, GNG3, FLNB, TSG101, COL14A1, MIR150, ZC3H6,
MAPK8IP1, GPR176, AFMID, ADTRP, ADCYAP1R1, COX7A1, ASIC2, TUBGCP3, MFN1, KCNB1, ENAH, LTBP4, CCL17, CCL22, SLC5A1, NTF3, FYN, SLC22A6, SULT2A1, UGDH, HSD17B2, PDIA6, CD9, LAMB3, CSNK1A1,
ACKR3, TRAF2, PLK4, ELF3, CD81, PITX2, RAPH1, MPZ, TFR2, SFTPD, TIMM17A, SLC22A7, GJB2, COXFA4L2, SFRP1, NLRP12, TAF5L, RAC3, DLL4, TUBB4A, AKR1C2, PTPRB, HAPLN2, SKP2, DUSP5,
ARHGEF2, ARL4C, NRGN, RASSF4, SLC20A2, PCLAF, COLEC12, COX8A, CYP3A7, DEPP1, NOLC1, PDZK1, CCR7, RARB, SOCS2, IGF2R, PSMB8, SDF2L1, TFDP1, CD63, FBXO5, POLA1, WIPI1, ADCY6, SLC25A30,
ENDOD1, CTNND1, CYP2J2, CD34, ADRM1, RPL32, KCNJ6, IRF8, PRKCQ, C1QC, SLC2A9, TMEM86A, HSPA12A, PELI2, CALM1, PTH, PAM, SULF2, KRT5, CRABP2, DHRS4, UBE2I, STC1, MX1, RPS6KA3,
FABP2, HTR7, APCS, HNF1A, CSK, DAPK1, GRN, GJB1, HADH, FTL, YBX3, ITGB8, ARHGAP29, TRIM24, CTPS1, PLP1, OGN, SIRT2, GPR137B, NEXN, MBNL1, CLTB, RHOBTB1, CUL3, LPAR1,
PLTP, CYP26B1, CAMK2B, SMOX, MALAT1, OSMR, MCM4, MYF5, IFI16, LDB2, HLA-DMB, CPXM1, PLSCR2, PHYHD1, THRAP3, NXPH3, PRELP, LIPH, SOX7, DMXL2, TMEM38B, TEX261, ASB2, ATP1A3, CADPS2,
SHANK2, COX6C, PDCD4, CD38, ITGB3BP, TEF, PTP4A1, NDUFAB1, GABARAPL1, CXCL13, CKS1B, AHRR, TMSB10, CSNK2A1, BACE1, ALOX15, TALDO1, TUBB2A, ADD3, HSD17B4, CYP51A1, PTPN11, GSTZ1, ADH1A, HTRA1,
HPGDS, N4BP2L1, SOS1, AADAT, SLC12A4, SYN2, UBE2L3, PTPN3, FOXP3, COX17, GMFB, SARDH, ATXN3, AKR1C3, MERTK, DLK1, MCM5, SYT5, RAPGEF5, MOS, CHRNA4, COX11, NRAP, ECI2, MIA,
RND1, TACC3, PTMA, BUB1B, SLC15A2, DLX2, SLC4A2, ACADSB, SSR3, SLC7A8, TIMM10B, DHRS7, MARCKSL1, TYRP1, SQOR, SFTPA1, ELMOD2, S1PR1, DLGAP5, NEDD4L, MET, FGG, CYP7B1, PHB1, DHCR24,
DDC, SSR4, HNRNPM, SLC6A11, SEMA7A, CD109, SPEG, SEPTIN6, SOX6, PTPRM, ATP5PB, GAS2L1, GNB4, ALDH3A2, PARK7, HNRNPA2B1, TFAP2C, APOM, LTBR, TNFSF4, CSE1L, KDM3A, L1CAM, BSCL2, GLB1,
KRT15, PFKFB4, UGT2B7, SERPINA1, KRT18, LYN, HK1, CDCA8, PLOD2, CENPE, SOCS1, SCP2, LIFR, ADCY5, KCNK1, ATP5F1D, SNX10, TOMM20, DPYSL3, GFRA2, CCR3, NID2, MAP4, EFHD1, PRKD3,
DAPK3, GULP1, PDCD5, EI24, LMO7, SLCO3A1, PPP1CB, BLNK, TGFA, MAS1, HDAC7, PDCD10, RHOJ, STEAP2, NDUFA6, RO60, NANOS1, BNIP1, RBM15, CD5, MRPL4, WDR3, OPRK1, TUBB6, CUL4B,
COX4I1, TMEM47, TYW3, EEF1AKMT2, VBP1, GSTA5, VGF, XRCC6, ADAM8, ADAM9, ABHD2, LRRFIP1, TTN, NME4, VAT1, SEMA3C, NR1D2, UBD, FABP7, CENPA, SPC25, ENPP2, ADCY8, KCNA2, CKMT2,
TEAD4, CDCA3, ANPEP, UPP1, PARM1, PDZD2, TRH, HSBP1, SDCCAG8, MS4A7, CLEC4D, FUT4, DGKG, NAPA, PLEK, SLC2A8, HEYL, AKR7A3, FBP2, ATP5PO, IREB2, CTTN, IMPA2, SLC6A3, ABCC9,
DLC1, LRP8, ARNT2, HDAC3, RIOK3, ITIH4, CACYBP, SLC16A10, BMF, STK17B, RBBP8, RANBP1, PLCB4, ITGAV, BLVRB, PDE5A, DUT, HADHA, ORM1, RIPK2, RASA1, TUBA1B, IFIH1, ASL, MAP2K5,
GYS2, BMP1, NF1, IFI44, BIN1, TFAP2A, RHOU, LGALS8, FIGNL1, CDC6, GDF10, DDX17, BAZ1A, FEN1, SDHA, RASSF1, DUSP4, NETO2, PLCD4, INSM1, HNRNPD, OAZ2, SCX, GALNT15, HNRNPH3,
CD3E, STEAP3, CHRNB3, PLXNA3, TCEAL8, GDE1, CPSF6, NOD1, RNF213, ZMPSTE24, GPCPD1, EFNB3, AMIGO1, TMEM156, INTS3, SRSF3, CHRM2, CANX, SDC1, SLC6A2, TBX3, TGFB1I1, DSP, HNRNPK, MXI1,
SLC7A7, FADS3, NET1, MEF2A, HBA1, CYP2F1, PRKCG, HSPB6, PTGR1, B2M, UGT1A8, TAP1, SLC31A1, RACGAP1, ACSL3, SLC10A1, GLP1R, SNCB, METRN, UBR4, COPB2, MAGED1, CXCL6, COXFA4, GYPA,
USF2, SRSF7, PHLDB2, RNF144B, CYP19A1, KRT14, ACAA1, DLG1, ACADS, TPP1, GPT2, CRIP1, CSNK1D, PER3, ERBB4, VEGFD, ATP2B4, SLC25A5, HSD17B12, MAP4K4, SCARB2, CSTB, GGT1, BRCA1, HLA-B,
PFKM, HPN, PBX1, CLCN3, EIF1, CDA, MBNL2, ELAVL1, APLP2, TRAPPC3, SEC14L3, QSOX1, GALC, CSNK2A2, MRPL22, WDR54, PSMC3, IFITM3, TAB3, ITGA6, TYMP, ZFAND2A, KIF23, SLC25A19, AGXT2,
MRPL49, MPZL2, CLPX, KPNA1, ITPK1, AGPAT4, APLP1, NSFL1C, MPP7, LONRF3, PJA2, PI4K2B, BAZ2B, TIMM13, SAA4, PLEKHA2, SLC38A2, SFN, RXRB, MVD, LTA, TYR, AGXT, PDHA1, NID1,
INHA, ALDH1L1, UBB, SLIT2, SLC39A10, KCNJ2, MBL2, SLC22A12, LIPG, CCNL1, TSC22D1, KIF11, ERRFI1, CORO1C, NAIP, CD2AP, ACTN2, NUDC, ADSS1, RCN3, WAS, KCNE3, CCT8, SUV39H1, HEATR1,
DEPTOR, DVL1, SIVA1, RPS27A, SEMA4A, TRIM2, KCNJ8, AZIN1, EMP3, MRAS, GRB14, SLC13A3, TAGLN2, CBR3, ACTG1
